Gene list: HP_ABNORMALITY_OF_MASSETER_MUSCLE
Species: Homo sapiens
Database: MSigDB 2026.2.Hs, Human Phenotype Ontology
Description: Abnormality of masseter muscle. An abnormality of a masseter muscle. []
Exact source: HP:3000005

Members (8):
CACNA1S, ABCD3, GIPC1, NOTCH2NLC, RYR1, NUTM2B-AS1, RILPL1, LRP12
